generation of neurons
Xenopus laevis, Gene Ontology annotations

The process in which nerve cells are generated. This includes the production of neuroblasts and their differentiation into neurons.

Identifier: GO:0048699
Synonyms: neuron generation
Parent terms: is a neurogenesis
Child terms with annotated genes: neuron migration (11); neuroblast proliferation (1); forebrain generation of neurons (2); neuron differentiation (109)
Aspect: biological process
Evidence codes: IDA direct assay; IEA electronic annotation; ISS sequence or structural similarity

Genes annotated directly (2):
- igf3.L (insulin-like growth factor 3 L homeolog): acts upstream of or within, IDA PMID:11709186
- ptf1a.L (pancreas associated transcription factor 1a L homeolog): acts upstream of or within, ISS

Genes annotated directly: acts upstream of or within, IEA (4):
- pals1.L (protein associated with LIN7 1, MAGUK p55 family member L homeolog)
- sall1.S (spalt-like transcription factor 1 S homeolog)
- sall3.L (spalt-like transcription factor 3 L homeolog)
- sall3.S (spalt-like transcription factor 3 S homeolog)

Further genes annotated to more specific terms (118):
abitram.S, agtpbp1.L, app.L, arl3.S, armc8.L, ascl1.L, atat1.S, atoh7.S, baiap2.L, bcan.S, bmp7.L, bmp7.S, camsap1.S, camsap2.L, camsap2.S, camsap3.L, cav1.L, cdc42.L, cdc42.S, cdk5.L, celsr2.L, crx.L, crx.S, ctnna2.L, ctnnb1.S,
dcc.L, dcc.S, dclk1.S, dcx.L, dcx.S, dll1.L, dll1.S, dll3.L, dlx2.L, draxin.L, draxin.S, ephb1.S, ercc2.L, fat3.L, fat3.S, fat4.L, fat4.S, fgf13.L, flrt3.S, foxb1.S, foxn4.S, fzd5.S, gdf6.L, gdnf.L, hspa5.L,
id2.L, id2.S, impact.L, isl1.S, isl2.L, isl2.S, jag1.L, jag1.S, l1cam.S, lamb4.L, lhx1.L, lhx9.S, llph.S, lmx1a.L, lmx1a.S, lmx1b.S, lrp6.L, mettl14.L, mnx1.L, mnx1.S, mturn.S, myo7a.L, ncdn.S, ndnf.L, neurod4.L,
notch1.L, nrp1.L, nrp2.L, nrp2.S, nyap1.L, olig2.L, pacsin1.S, pak1.S, plxna3.L, plxna4.L, plxna4.S, pomgnt2.L, prdm12.L, prdm12.S, rab5a.L, rac1.L, rara.S, reln.L, rhoa.L, robo1.L, robo1.S, sclt1.L, sclt1.S, sema3a.L, sema3a.S,
sh3rf1.S, shh.L, shh.S, slc44a4.L, slit2.S, spast.L, spast.S, srpk2l.L, stat3.L, ventx2.2.L, ventx2.2.S, ventx2.L, ventx2.S, vsx1.L, vxn.L, wnt11b.L, XB5969698.L, zpr1.L
